Organism: Homo sapiens
Source: miEAA, miRPathDB GO Biological process mature

microRNAs (4):
hsa-miR-16-5p, hsa-miR-324-5p, hsa-miR-331-3p, hsa-miR-92a-3p

microRNA set: negative regulation of G2/M transition of mitotic cell cycle
